microRNA set: GO0070934 crd mediated mrna stabilization
Species: Homo sapiens
Database: miEAA, miRWalk GO mature

microRNAs (43):
hsa-let-7a-5p hsa-let-7b-5p hsa-let-7c-5p hsa-let-7d-5p hsa-let-7f-5p hsa-let-7g hsa-let-7g-5p hsa-miR-1-3p hsa-miR-106b-5p hsa-miR-1229-3p hsa-miR-124-3p hsa-miR-1292-5p hsa-miR-1296-5p hsa-miR-1307-3p hsa-miR-137-3p hsa-miR-148b-3p hsa-miR-149-5p hsa-miR-16-5p hsa-miR-17-5p hsa-miR-186-5p hsa-miR-192-5p hsa-miR-196a-5p hsa-miR-20a-5p hsa-miR-25-3p hsa-miR-26a-5p
hsa-miR-26b-5p hsa-miR-27b-3p hsa-miR-29a-3p hsa-miR-30c-5p hsa-miR-320a-3p hsa-miR-34a-5p hsa-miR-375-3p hsa-miR-378a-3p hsa-miR-484 hsa-miR-505-3p hsa-miR-605-5p hsa-miR-615-3p hsa-miR-7-5p hsa-miR-744-5p hsa-miR-877-3p hsa-miR-93-3p hsa-miR-935 hsa-miR-99b-5p
